# regulation of systemic arterial blood pressure by atrial natriuretic peptide

Organism: Rattus norvegicus
Source: Gene Ontology annotations
Aspect: biological process
Evidence codes: ISO sequence orthology; ISS sequence or structural similarity

The regulation of blood pressure mediated by the signaling molecule atrial natriuretic peptide.

Genes annotated directly (2):
- Corin (corin, serine peptidase): involved in, ISS; ISO
- Rasl10b (RAS-like, family 10, member B): involved in, ISO

Identifier: GO:0003050
Synonyms: blood pressure regulation by atrial natriuretic peptide
Parent terms: is a regulation of systemic arterial blood pressure by hormone
